GO term: ent-kaurenoic acid monooxygenase activity
Species: Arabidopsis thaliana
Database: Gene Ontology annotations
Description: Catalysis of the reaction:ent-kaur-16-en-19-oate + 3 O2 + 3 reduced [NADPH--hemoprotein reductase] = gibberellin A12 + 4 H+ + 4 H2O + 3 oxidized [NADPH--hemoprotein reductase]. Catalyzes three successive oxidations of ent-kaurenoic acid.
Identifier: GO:0051777
Parent terms: is a oxidoreductase activity, acting on paired donors, with incorporation or reduction of molecular oxygen, reduced flavin or flavoprotein as one donor, and incorporation of one atom of oxygen
Aspect: molecular function
Evidence codes: IBA biological aspect of ancestor; IDA direct assay; IEA electronic annotation

Genes annotated directly (2):
- CYP88A3 (cytochrome P450, family 88, subfamily A, polypeptide 3): enables, IDA PMID:11172076; IEA; IBA
- KAO2 (ent-kaurenoic acid hydroxylase 2): enables, IDA PMID:11172076; IEA; IBA
